Organism: Mus musculus
Source: CellMarker 2.0
Tissue: Kidney
Condition: normal

Marker genes (6):
- Cx3cr1 (C-X3-C motif chemokine receptor 1): review (PMID 32372062)
- Adgre1 (adhesion G protein-coupled receptor E1): reported as F4/80; review (PMID 32372062)
- Itgam (integrin alpha M): review (PMID 32372062)
- Itgax (integrin alpha X): review (PMID 32372062)
- MHC class II: review (PMID 32372062)
- Ly6c1 (lymphocyte antigen 6 family member C1): review (PMID 32372062)

Cell type: Monocyte-derived dendritic cell, Kidney
Cell Ontology: CL:0011031
Papers: Kidney dendritic cells: fundamental biology and functional roles in health and disease. Nature reviews. Nephrology 2020 (PMID 32372062)
